Gene set: CLNS1A
Species: Homo sapiens
Database: Enrichr library BioPlex 2017
Set type: proteins that physically interact with the named protein or belong to its complex
Resource: http://bioplex.hms.harvard.edu/

Genes (13):
ADCYAP1, DDAH2, EPB41L2, FARP2, GAR1, LSM6, RBFOX2, RPL15, RPS2, SNRPE, SNRPF, SNRPG, SNRPN
